Organism: Homo sapiens
Source: miEAA, miRPathDB WikiPathways mature

microRNAs (16):
hsa-let-7a-3p, hsa-miR-1265, hsa-miR-145-3p, hsa-miR-148b-3p, hsa-miR-155-5p, hsa-miR-181a-5p, hsa-miR-191-5p, hsa-miR-203a-5p, hsa-miR-206, hsa-miR-323a-3p, hsa-miR-378a-3p, hsa-miR-543, hsa-miR-5581-3p, hsa-miR-5701, hsa-miR-6720-3p, hsa-miR-6726-3p

microRNA set: Ovarian Infertility Genes
